# mesonephric podocyte

Organism: Danio rerio
Source: Alliance of Genome Resources curated wild-type expression
Aspect: zebrafish anatomy

Podocyte that is part of the kidney (mesonephros).

Genes expressed here (1):
- vegfaa (vascular endothelial growth factor Aa): (Larval:Days 7-13, RNA in situ) PMID:20335444

Identifier: ZFA:0001674
Parent terms: is a podocyte; part of renal glomerulus
